Disease: anthrax disease
Species: Rattus norvegicus
Database: Rat Genome Database disease ontology annotations
Description: A primary bacterial infectious disease that results in infection located in skin, located in lung lymph nodes or located in gastrointestinal tract, has material basis in Bacillus anthracis, transmitted by contact with infected animals or animal products, transmitted by airborne spores or transmitted by ingestion of undercooked meat from infected animals and has symptom skin ulcer, has symptom nausea, has symptom poor appetite, has symptom bloody diarrhea, has symptom fever or has symptom shortness of breath.
Identifier: DOID:7427
Synonyms: anthrax
Parent terms: is a primary bacterial infectious disease; is a Bacillaceae Infections
Child terms with annotated genes: inhalation anthrax (3)
Evidence codes: IDA direct assay; ISO sequence orthology

Genes annotated directly (5):
- Antxr2 (ANTXR cell adhesion molecule 2): IDA PMID:17054395
- Elane (elastase, neutrophil expressed): ISO PMID:19049643
- Il1b (interleukin 1 beta): disease progression, ISO PMID:19075243
- Rnasel (ribonuclease L): severity, ISO PMID:19075243
- Tnf (tumor necrosis factor): disease progression, ISO PMID:19075243

Further genes annotated to more specific terms (3):
Cxcl9, Cxcl10, Cxcl11
